P11.pp
Caenorhabditis elegans, Alliance of Genome Resources curated wild-type expression

post-embryonic cell of pedigree P11.pp, only present in male animals.

Identifier: WBbt:0007822
Parent terms: is a male-specific anatomical entity; is a post-embryonic cell

Genes expressed here (3):
- cog-1 (Homeobox domain-containing protein): (Nematoda Life Stage, in situ reporter) PMID:12482710
- lin-17 (Frizzled-4): (Nematoda Life Stage, in situ reporter) PMID:8804313; (L3 larva Ce, in situ reporter) PMID:19154732
- mab-5 (Homeobox protein mab-5): (Nematoda Life Stage, immunohistochemistry) PMID:8103754
